Organism: Xenopus tropicalis
Source: Alliance of Genome Resources disease annotations
Evidence codes: IEA electronic annotation

Associated genes (1):
- hmox1 (heme oxygenase 1): marker via orthology, IEA based on HMOX1 (Hsa)

Further genes annotated to more specific terms (2):
flcn, bpil

Disease: pneumothorax
A pleural disease that is characterized as an abnormal collection of air in the pleural space between the lung and the chest wall.
Identifier: DOID:1673
Synonyms: pressure pneumothorax; spontaneous pneumothorax; tension pneumothorax
Parent terms: is a pleural disease
Child terms with annotated genes: primary spontaneous pneumothorax (2)
